Set: BGT-226
Species: Homo sapiens
Database: Harmonizome dataset DGIdb Drug Targets 2026
Link: https://dgidb.org/results?searchType=drug&searchTerms=BGT-226
Set type: drug
Association: protein-drug associations by data aggregation and curation
Measurement: association by data aggregation

Genes (9):
- PIK3R5 (phosphoinositide-3-kinase regulatory subunit 5)
- PIK3R3 (phosphoinositide-3-kinase regulatory subunit 3)
- PIK3R2 (phosphoinositide-3-kinase regulatory subunit 2)
- PIK3R1 (phosphoinositide-3-kinase regulatory subunit 1)
- PIK3CB (phosphatidylinositol-4,5-bisphosphate 3-kinase catalytic subunit beta)
- MTOR (mechanistic target of rapamycin kinase)
- PIK3CG (phosphatidylinositol-4,5-bisphosphate 3-kinase catalytic subunit gamma)
- PIK3CD (phosphatidylinositol-4,5-bisphosphate 3-kinase catalytic subunit delta)
- PIK3CA (phosphatidylinositol-4,5-bisphosphate 3-kinase catalytic subunit alpha)
